Organism: Homo sapiens
Source: Enrichr library ARCHS4 IDG Coexp
Set type: genes whose expression correlates most with the named gene across public RNA-seq samples
Resource: http://amp.pharm.mssm.edu/archs4

Genes (299):
ABCB9, AC008565.1, AC008686.1, AC011380.8, AC016712.1, AC110926.4, AC111200.2, AC156455.2, ACBD7, ACTG1P9, ACTR3C, ADAMTSL3, ADGRD2, AGAP12P, AL023806.1, AL365202.1, AMD1P4, ANGEL2, ANGPT4, AP000347.2, AP006285.1, AP006285.2, AP3B2, AP4S1, APOBEC3D,
ARHGAP42P4, ARHGAP42P5, ASB3, ASPA, ATCAY, ATP1A4, AUH, BCL11A, BCL2L14, BICDL1, BNIP3P37, BTBD6P1, C1orf167, C2orf81, C2orf92, C4orf36, C5AR2, CA5A, CABP4, CACNG8, CARD14, CATSPER2, CCDC122, CCDC163, CCDC30,
CCDC81, CCNB3P1, CDH7, CDKL5, CEACAM19, CEACAM22P, CFAP69, CFAP74, CFAP92, CFAP97D1, CH17-472G23.2, CLLU1, COX18, CPT1C, CROCCP3, CRYBB2P1, CSTPP1, CTB-159G17.4, CTC-281F24.3, CTC-539A10.7, CTC-543D15.1, CYB5R5, DBF4B, DDX25, DISP2,
DNASE1, DOC2A, DPP6, DUSP28, DUXAP7, DZANK1, EFCAB11, EFCAB5, FAM228B, FBXO44, FBXO48, FCAR, FFAR4, FOXL2NB, FRRS1L, GDPD1, GPR137C, GRIK2, GSDMB, GTF2IP1, GTF2IRD2, GUSBP2, GYG2P1, HCAR1, HERC2P4,
HERC2P5, HERC2P8, HES2, HTR3B, IFT46, IL18RAP, INTS15, IZUMO2, KCNB1, KCNC4, KCNN1, KCNV1, KCTD19, KIF6, KIR3DX1, KRT18P26, KRT18P59, L3MBTL1, LASP1NB, LDHBP1, LETM2, LHFPL5, LINC02898, LLNLF-187D8.1, MAP1B,
MAP3K12, MAS1, MAST1, MATK, MCF2L2, MDM4, MEIOC, MGAT4C, MGC2752, MORN3, MPPED2, MPV17L, MRPS17P1, MSH5, MTHFD2P1, MYCBPAP, MYO15A, MYT1L, NECTIN4-AS1, NLRP12, NMUR1, NPAP1, NPFFR1, NPM1P29, NUGGC,
OPRM1, OR7D2, OR7E94P, PARP1P1, PCDHA10, PCDHA4, PCDHA9, PCDHB1, PDCD6IPP2, PDE11A, PDE4C, PDHB, PDZD7, PEX3, PGBD4, PLAC8, PLIN5, POLN, PPP5D1P, PRKRIP1, PROSER3, PRR3, PRRT2, PRSS40A, PRXL2C,
PTRH1, PXMP4, QTMAN, RAD51D, RBFOX3, REEP2, RGS12, RILPL1, RNF207, RNF222, RP11-111M22.2, RP11-1348G14.1, RP11-153M7.3, RP11-15G8.1, RP11-169L17.3, RP11-214O14.1, RP11-252A24.2, RP11-266I3.1, RP11-307A17.2, RP11-30B1.1, RP11-339B9.1, RP11-365F18.3, RP11-44D5.1, RP11-453N18.1, RP11-455G16.1,
RP11-467I20.3, RP11-483K5.2, RP11-484L7.2, RP11-504P24.3, RP11-515E23.1, RP11-536C10.3, RP11-551L14.4, RP11-586D19.1, RP11-58E21.1, RP11-592N21.1, RP11-646I6.3, RP11-749H20.3, RP5-1000K24.2, RPL21P119, RPL27AP5, RPL3P5, RPS6KA5, RRN3P1, RSKR, SAXO6, SCLY, SCRG1, SDCCAG8, SEPTIN7P2, SFI1,
SFXN2, SGK3, SHISA9, SLC14A2, SLC1A6, SLC22A9, SLC25A16, SLC25A45, SLC52A1, SLC6A16, SLFN12L, SPINK9, SRCIN1, SRGAP3, SSTR2, STKLD1, STRC, SYCP3, TCAF2, TEX11, TFAM, TFAMP1, TFAP4, THAP6, TMC7,
TMCC1, TMEM116, TMEM145, TMEM212, TMEM213, TMPRSS11BNL, TNRC6B, TRIM72, TRIM73, TRMT9B, TSGA13, TSLIG3C, TTC7B, USHBP1, WDPCP, WDR90, XKR9, YWHAQP5, ZBTB25, ZBTB8A, ZBTB8B, ZC3H12D, ZC3H8, ZCWPW2, ZDHHC24,
ZNF320, ZNF321P, ZNF333, ZNF347, ZNF37BP, ZNF382, ZNF445, ZNF506, ZNF548, ZNF549, ZNF556, ZNF662, ZNF677, ZNF684, ZNF713, ZNF726, ZNF766, ZNF774, ZNF785, ZNF793, ZNF8, ZNF835, ZNF876P, ZNF969P

Gene list: KCNAB3 IDG ionchannel ARCHS4 coexpression
